microRNA set: positive regulation of neuroinflammatory response (GO:0150078)
Species: Mus musculus
Database: miEAA, GO Annotations indirect mature

microRNAs (3):
- mmu-miR-124-3p
- mmu-miR-298-5p
- mmu-miR-34a-5p
